microRNA set: positive regulation of DNA-directed DNA polymerase activity
Species: Mus musculus
Database: miEAA, miRPathDB GO Biological process mature

microRNAs (3):
- mmu-miR-206-3p
- mmu-miR-222-3p
- mmu-miR-1a-3p
